Organism: Gallus gallus
Source: Gene Ontology annotations
Aspect: biological process
Evidence codes: IBA biological aspect of ancestor; IEA electronic annotation

Genes annotated directly (1):
- BCAR1 (BCAR1 scaffold protein, Cas family member): involved in, IBA; IEA

Genes annotated directly: involved in, IBA (28):
AXL, BDNF, CASS4, CLNK, DDR1, DOK4, DOK5, FGR, FRK, FYN, HCK, LCK, MERTK, MUSK, NEDD9, NGF, PTK6, RET, RYK, SAMD10, SH2D6, SHC2, SHC3, SHC4, STAP1,
STYK1, TIE1, YES1

Genes annotated directly: involved in, IEA (34):
ERBB4, A0A8V0XIK0, EGFR, GAB2, MET, SH2B3, PTPRT, KIT, EPHA7, EPHA8, DDR2L, A0A8V0YJ50, INSRR, DOK2, ERBB2, PTK2B, ALKAL2, ERBB3, FLT4, EPHA5, EPHA6, EPHB2, INSR, IGF1R, EPHA10,
TRADD, EPHA3, SH2B1, EPHA2, EPHB3, EPHB6, EPHA4, PIK3R1, FLT1

Genes annotated directly: involved in, IEA; IBA (18):
- KDR (kinase insert domain receptor)
- LTK (leukocyte receptor tyrosine kinase)
- NTRK2 (neurotrophic receptor tyrosine kinase 2)
- EPHA1 (EPH receptor A1)
- ROS1 (ROS proto-oncogene 1, receptor tyrosine kinase)
- NTRK3 (neurotrophic receptor tyrosine kinase 3)
- TEK (TEK receptor tyrosine kinase)
- MST1R (macrophage stimulating 1 receptor)
- ALK (ALK receptor tyrosine kinase)
- EPHB1 (EPH receptor B1)
- ROR2 (receptor tyrosine kinase like orphan receptor 2)
- FLT3 (fms related tyrosine kinase 3)
- CSF1R (colony stimulating factor 1 receptor)
- NTRK1 (neurotrophic receptor tyrosine kinase 1)
- PDGFRB (platelet derived growth factor receptor beta)
- DDR2 (discoidin domain receptor tyrosine kinase 2)
- PDGFRA (platelet-derived growth factor receptor, alpha polypeptide)
- VEGFRKDRL (vascular endothelial growth factor receptor kdr-like)

Shown not to apply (1):
- ROR1 (receptor tyrosine kinase like orphan receptor 1): involved in, IBA

Further genes annotated to more specific terms (163):
A0A8V0XH48, A0A8V0XX09, A0A8V0YGL6, A0A8V0ZUU8, ABL1, ABL2, ADAM17, ADRA2A, ADRA2B, ANGPT2, ANKS1A, ANKS1B, APC, ARTN, BCAR3, BRAF, BTC, C2CD5, CAV2, CEP57, CHN1, CHRD, CHURC1, CLEC14A, COL4A2,
CPNE3, CRK, CTNNB1, DAB2IP, DGKQ, DNAI1, EFEMP1, EFNA2, EFNA5, EFNB1, EFNB2, EGF, EPGN, EREG, FAM83A, FER, FGF1, FGF10, FGF16, FGF19, FGF2, FGF20, FGF22, FGF23, FGF3,
FGF4, FGF6, FGF8, FGF9, FGFR1, FGFR2, FGFR3, FGFR4, FGFRL1, FLRT1, FLRT2, FLRT3, FOXO1, FOXO4, FRS2, FRS3, GAREM1, GDF15, GDNF, GFRA1, GFRA2, GFRA4, GH, GHR, GIGYF2,
GPLD1, GRB10, GRB14, GRB2, HAP1, HBEGF, HGF, HRAS, HSPB1, IGF1, IGF2, IRS4, JAK1, JAK2, JAK3, KL, LOC101750560, LOC107051846, LOC421419, LOX, MAP2K1, MAPK14, MAPK3, MAPKAPK2, MYO1C,
MYOC, NCK1, NGEF, NOG, NPR2, NR4A3, NRG1, NRG2, NRG3, NRG4, NRP1, NRP2, NRTN, NUS1, PAK1, PDCD6, PDGFC, PDGFD, PDK4, PGF, PIK3CD, PIK3R2, PIK3R3, PLAT, PLCB1,
PLCE1, PLCG1, PRICKLE1, PRKD1, PTK2, PTPN1, PTPN11, PTPRJ, PTPRR, RAB14, RAC1, RAF1, RHOQ, SHC1, SHCBP1, SIPA1L1, SLC31A1, SOCS2, SOCS5, SOCS7, SOS2, SOX9, SRC, STAT3, STAT5A,
STAT6, STMN1, STXBP4, SULF1, SULF2, TBX2, TGFA, TRIM71, TYK2, VEGFA, VEGFC, VIL1, ZFYVE27

GO term: cell surface receptor protein tyrosine kinase signaling pathway
The series of molecular signals initiated by an extracellular ligand binding to a receptor on the surface of the target cell where the receptor possesses tyrosine kinase activity, and ending with the regulation of a downstream cellular process, e.g. transcription.
Identifier: GO:0007169
Synonyms: transmembrane receptor protein tyrosine kinase signalling pathway
Parent terms: is a enzyme-linked receptor protein signaling pathway
Child terms with annotated genes: insulin receptor signaling pathway (34); fibroblast growth factor receptor signaling pathway (33); brain-derived neurotrophic factor receptor signaling pathway (1); glial cell-derived neurotrophic factor receptor signaling pathway (11); collagen-activated tyrosine kinase receptor signaling pathway (4); vascular endothelial growth factor signaling pathway (13); Kit signaling pathway (2); ERBB signaling pathway (46); platelet-derived growth factor receptor signaling pathway (12); insulin-like growth factor receptor signaling pathway (15); vascular endothelial growth factor receptor signaling pathway (19); neurotrophin TRK receptor signaling pathway (4); hepatocyte growth factor receptor signaling pathway (7); ephrin receptor signaling pathway (27); Tie signaling pathway (2); growth hormone receptor signaling pathway (12)
